Organism: Homo sapiens
Source: Orphanet rare diseases and associated genes

Associated genes (1):
- POR (cytochrome p450 oxidoreductase): disease-causing germline mutation(s)

Disease: Congenital adrenal hyperplasia due to cytochrome P450 oxidoreductase deficiency
A rare form of congenital adrenal hyperplasia due to P450 oxidoreductase deficiency and characterized by glucocorticoid deficiency, virilization of external genitalia in females, and undervirilization in males. Findings range from severely affected infants with 46,XX and 46,XY disorders/differences of sex development (DSD) and cortisol deficiency to mildly affected women who appear to have polycystic ovary syndrome, or mildly affected men with gonadal insufficiency.
Identifier: ORPHA:95699
Parent terms: is a 46,XX difference of sex development induced by fetal androgens excess; is a 46,XY difference of sex development due to adrenal and testicular steroidogenesis defect; is a Congenital adrenal hyperplasia
